# Complement Component C1s Deficiency

Organism: Homo sapiens
Source: Rat Genome Database disease ontology annotations
Evidence codes: EXP inferred from experiment; IAGP association of genotype and phenotype

Genes annotated directly (2):
- C1S (complement C1s): EXP from CTD; IAGP from ClinVar; IAGP from OMIM; 4 more
- KMT2D (lysine methyltransferase 2D): IAGP from ClinVar PMID:25741868

Identifier: DOID:9006194
Synonyms: C1SD; C1s Deficiency; COMPLEMENT 1S DEFICIENCY
Parent terms: is a Complement Component C1r/C1s Deficiency
